# sec5

Organism: Homo sapiens
Source: Harmonizome dataset GeneRIF Biological Term Annotations
Set type: biological term
Association: gene-biological term associations from literature-supported statements describing functions of genes
Measurement: association by literature curation

Genes (7):
EGFR, EXOC2, EXOC8, EZH2, MIR26A1, RALA, SERGEF
